renal tuberculosis
Danio rerio, Alliance of Genome Resources disease annotations

An urogenital tuberculosis that results in formation of granulomas located in kidney.

Identifier: DOID:9733
Synonyms: Renal Tuberculoses; tuberculosis of kidney
Parent terms: is a urogenital tuberculosis; is a kidney disease
Evidence codes: IEA electronic annotation

Associated genes (1):
- il4r.1 (interleukin 4 receptor, tandem duplicate 1): implicated via orthology, IEA based on IL4R (Hsa)
